Regulator: RUNX2 (RUNX family transcription factor 2)
Species: Homo sapiens
Database: RegNetwork

Targets (46):
MSX2, CBFB, EP300, IBSP, VEGFA, HDAC6, ELANE, YAP1, DVL2, TAF1A, MMP2, SNAI3, SMAD3, VEGFC, LRP5, ETS1, XRCC5, CDK1, SMAD2, CEBPB, UBTF, MMP13, XRCC6, KAT6B, LGALS3,
JUN, RB1, HDAC4, AXIN1, SMAD6, PTH, MAP3K4, CCNB1, LEF1, FOS, IHH, HDAC3, SP7, PRKCD, SNAI2, TWIST1, ESR1, PIP, KLK3, AR, PLAU
